Organism: Danio rerio
Source: Gene Ontology annotations
Aspect: biological process
Evidence codes: IBA biological aspect of ancestor; IEA electronic annotation; IGI genetic interaction; IMP mutant phenotype

Genes annotated directly (20):
- anln (anillin, actin binding protein): acts upstream of or within, IMP PMID:24676636
- apol1 (apolipoprotein L1): acts upstream of or within, IMP PMID:25298528; IGI with ZFIN:ZDB-MRPHLNO-121120-5, ZFIN:ZDB-MRPHLNO-130110-2, ZFIN:ZDB-MRPHLNO-151006-3 PMID:26147622; IMP PMID:26147622
- cd2ap (CD2 associated protein): acts upstream of or within, IMP PMID:25962121
- col4a3 (collagen, type IV, alpha 3): acts upstream of or within, IMP PMID:35716957
- col4a4 (collagen, type IV, alpha 4): acts upstream of or within, IMP PMID:35716957
- ctnnb1 (catenin beta 1): acts upstream of or within, IMP PMID:28539358
- farp1 (FERM, ARH/RhoGEF and pleckstrin domain protein 1): acts upstream of or within, IMP PMID:29791858
- inf2 (inverted formin 2): acts upstream of or within, IMP PMID:25962121; IMP PMID:26086034
- iqgap2 (IQ motif containing GTPase activating protein 2): acts upstream of or within, IMP PMID:26154927
- lrp2a (low density lipoprotein receptor-related protein 2a): acts upstream of or within, IMP PMID:35716957
- myh9a (myosin, heavy chain 9a, non-muscle): acts upstream of or within, IMP PMID:25298528; IGI with ZFIN:ZDB-MRPHLNO-121120-5, ZFIN:ZDB-MRPHLNO-130110-2, ZFIN:ZDB-MRPHLNO-151006-3 PMID:26147622; IMP PMID:26147622
- myo1ea (myosin IEa): acts upstream of or within, IGI with ZFIN:ZDB-MRPHLNO-131014-2, ZFIN:ZDB-MRPHLNO-131014-3 PMID:23977349
- nphs1 (NPHS1 adhesion molecule, nephrin): acts upstream of or within, IMP PMID:21949092; IMP PMID:25962121; IMP PMID:35716957
- ocrl (OCRL inositol polyphosphate-5-phosphatase): acts upstream of or within, IMP PMID:35716957
- prkceb (protein kinase C, epsilon b): acts upstream of or within, IMP PMID:25962121
- tbc1d8b (TBC1 domain family member 8B): involved in, IMP PMID:30661770; IBA; IEA
- thsd7aa (thrombospondin, type I, domain containing 7Aa): acts upstream of or within, IMP PMID:28814510
- tmem234 (transmembrane protein 234): acts upstream of or within, IMP PMID:26377798
- tmem63c (transmembrane protein 63C): acts upstream of or within, IMP PMID:30900988 | involved in, IMP PMID:30900988
- tyro3 (TYRO3 protein tyrosine kinase): acts upstream of or within, IMP PMID:30429374

GO term: glomerular filtration
The process in which plasma is filtered through the glomerular membrane which consists of capillary endothelial cells, the basement membrane, and epithelial cells. The glomerular filtrate is the same as plasma except it has no significant amount of protein.
Identifier: GO:0003094
Parent terms: is a renal filtration
